positive regulation of carbohydrate metabolic process
Homo sapiens, Harmonizome dataset GO Biological Process Annotations 2015

Any process that activates or increases the frequency, rate or extent of the chemical reactions and pathways involving carbohydrate. (Gene Ontology, GO_0045913)

Link: http://amigo.geneontology.org/amigo/term/GO:0045913
Set type: biological process

Genes (65):
ADCYAP1R1, ADRA1B, AKT1, AKT2, ARFGEF1, ARNT, ARPP19, BAD, C1QTNF2, CHP1, DUSP12, DYRK2, EGF, ENTPD5, EPM2AIP1, FOXO1, GAPDHS, GCG, GCK, GCKR, GPD1, GPER1, GPLD1, HIF1A, HRH1,
HTR2A, IGF1, IGF2, INS, INSR, IRS1, IRS2, KAT2A, KAT2B, LHCGR, MAS1, MLXIPL, NFKB1, P2RX7, P2RY1, PDGFB, PFKFB1, PFKFB2, PHKG2, PMAIP1, POU1F1, PPARA, PPARGC1A, PPP1R3G, PPP4R3A,
PPP4R3B, PRKAA1, PRKAA2, PRKCE, PTH, PTH1R, PTPN2, RAMP1, SLC51B, SNCA, SORBS1, SRC, STK11, TCF7L2, WDR5
